# Circadian Rhythms

Organism: Mus musculus
Source: SMPDB, Enrichment Map gene sets
Note: members projected from human orthologs

Genes (5):
Cry1, Npr1, Csnk1e, Clock, Per1

Identifier: SMP0090831
